Organism: Sus scrofa
Source: Gene Ontology annotations
Aspect: cellular component
Evidence codes: IEA electronic annotation

Genes annotated directly: located in, IEA (7):
- ADAM10 (ADAM metallopeptidase domain 10)
- CD81 (CD81 molecule)
- PDPN (podoplanin)
- SAMHD1 (SAM and HD domain containing deoxynucleoside triphosphate triphosphohydrolase 1)
- SCIMP (SLP adaptor and CSK interacting membrane protein)
- TSPAN15 (tetraspanin 15)
- TSPAN33 (tetraspanin 33)

GO term: tetraspanin-enriched microdomain
A pre-organized unit composed either of adhesion molecules (mainly integrins and members of the Ig superfamily), signaling receptors and/or enzyme-enriched plasma membrane domains that compartmentalizes cellular processes. Tetraspanin-enriched microdomains might be specially suited for the regulation of avidity of adhesion receptors and the compartmentalization of enzymatic activities.
Identifier: GO:0097197
Synonyms: membrane tetraspanin-enriched microdomain; TEM
Parent terms: is a cellular anatomical structure; part of plasma membrane
